Organism: Rattus norvegicus
Source: Rat Genome Database disease ontology annotations
Evidence codes: ISO sequence orthology; ISS sequence or structural similarity

Genes annotated directly (1):
- Col10a1 (collagen type X alpha 1 chain): ISO from OMIM; ISO from CTD PMID:19035365; ISS from MouseDO

Disease: Schmid metaphyseal chondrodysplasia
A metaphyseal dysplasia that results in dwarfism and bowed legs.
Identifier: DOID:0080021
Synonyms: COL10A1-RELATED CONDITION; COL10A1-RELATED DISORDERS; dwarfism, Schmid metaphyseal chondrodysplasia; Japanese type spondylometaphyseal dysplasia; MCDS; METAPHYSEAL CHONDRODYSPLASIA, SCHMID TYPE
Parent terms: is a metaphyseal dysplasia; is a Metaphyseal Chondrodysplasia
